negative regulation of Ras protein signal transduction
Candida parapsilosis CDC317, Gene Ontology annotations

Any process that stops, prevents, or reduces the frequency, rate or extent of Ras protein signal transduction.

Identifier: GO:0046580
Synonyms: down regulation of Ras protein signal transduction; down-regulation of Ras protein signal transduction; downregulation of Ras protein signal transduction
Parent terms: is a regulation of Ras protein signal transduction; is a negative regulation of small GTPase mediated signal transduction
Regulates: negatively regulates Ras protein signal transduction
Aspect: biological process
Evidence codes: IEA electronic annotation

Genes annotated directly (2):
- PDE2 (3',5'-cyclic-nucleotide phosphodiesterase): acts upstream of or within, IEA
- PDE1 (3',5'-cyclic-nucleotide phosphodiesterase PDE1): acts upstream of or within, IEA
